Compound: AG-1478
Species: Homo sapiens
Database: Probes & Drugs

Targets (34):
- CYP1A2 (cytochrome P450 family 1 subfamily A member 2): biochemical pActivity 5.6
- MAPK1 (mitogen-activated protein kinase 1): biochemical pActivity 6.65
- SRC (SRC proto-oncogene, non-receptor tyrosine kinase): biochemical pActivity 5.57
- NFKB1 (nuclear factor kappa B subunit 1): biochemical pActivity 4.8
- MEN1 (menin 1): biochemical pActivity 4.4
- MAPK14 (mitogen-activated protein kinase 14): biochemical pActivity 6.25
- FBP1 (fructose-bisphosphatase 1): biochemical pActivity 5.89
- PKMYT1 (protein kinase, membrane associated tyrosine/threonine 1): biochemical pActivity 4.58; cellular pActivity 5.14
- CYP2D6 (cytochrome P450 family 2 subfamily D member 6 (gene/pseudogene)): biochemical pActivity 4.5
- RAF1 (Raf-1 proto-oncogene, serine/threonine kinase): biochemical pActivity 4.92
- HIF1A (hypoxia inducible factor 1 subunit alpha): biochemical pActivity 4.8
- HSD17B10 (hydroxysteroid 17-beta dehydrogenase 10): biochemical pActivity 4.8
- GMNN (geminin DNA replication inhibitor): biochemical pActivity 6.0
- LCK (LCK proto-oncogene, Src family tyrosine kinase): cellular pActivity 5.3
- KMT2A (lysine methyltransferase 2A): biochemical pActivity 4.4
- FFP: biochemical pActivity 4.25
- MKNK1 (MAPK interacting serine/threonine kinase 1): biochemical pActivity 6.28
- KDM4E (lysine demethylase 4E): biochemical pActivity 4.6
- CHRM1 (cholinergic receptor muscarinic 1): biochemical pActivity 4.8
- HPGD (15-hydroxyprostaglandin dehydrogenase): biochemical pActivity 4.47
- MAPT (microtubule associated protein tau): biochemical pActivity 4.75
- GLA (galactosidase alpha): biochemical pActivity 4.35
- BLM (BLM RecQ like helicase): biochemical pActivity 7.55
- LMNA (lamin A/C): biochemical pActivity 4.93
- EGFR (epidermal growth factor receptor): inhibitor; biochemical pActivity 8.22; cellular pActivity 9.0
- FTO (FTO alpha-ketoglutarate dependent dioxygenase): biochemical pActivity 5.52
- PMP22 (peripheral myelin protein 22): biochemical pActivity 4.12
- LEF: biochemical pActivity 5.0
- ABL1 (ABL proto-oncogene 1, non-receptor tyrosine kinase): biochemical pActivity 6.9
- TP53 (tumor protein p53): biochemical pActivity 4.5
- CYP3A4 (cytochrome P450 family 3 subfamily A member 4): biochemical pActivity 5.5
- ALOX15 (arachidonate 15-lipoxygenase): biochemical pActivity 4.8
- ALDH1A1 (aldehyde dehydrogenase 1 family member A1): biochemical pActivity 4.57
- ABL2 (ABL proto-oncogene 2, non-receptor tyrosine kinase): biochemical pActivity 6.9
